Gene set: y79
Species: Homo sapiens
Database: Harmonizome dataset GeneRIF Biological Term Annotations
Set type: biological term
Association: gene-biological term associations from literature-supported statements describing functions of genes
Measurement: association by literature curation

Genes (7):
- CACNA1G (calcium voltage-gated channel subunit alpha1 G)
- TACR1 (tachykinin receptor 1)
- SLC5A6 (solute carrier family 5 member 6)
- FOLR1 (folate receptor alpha)
- E2F1 (E2F transcription factor 1)
- WT1 (WT1 transcription factor)
- PCAT4 (prostate cancer associated transcript 4)
